ClinVar Gene-Phenotype Associations
Organism: Homo sapiens
Source: Harmonizome
SNP-phenotype associations curated by ClinVar users from various sources

## Gangliosidosis GM1 type 3
Genes: GLB1

## Episodic ataxia type 1
Episodic ataxia type 1 (EA1) is a frequent form of Hereditary episodic ataxia (EA; see this term) characterized by brief episodes of ataxia, neuromyotonia, and continuous interictal myokymia. (Orphanet Rare Disease Ontology, Orphanet_37612)
Genes: KCNA1

## Oculocutaneous albinism type 3
Type 3 oculocutaneous albinism (OCA3) is a form of oculocutaneous albinism (OCA; see this term) characterized by rufous or brown albinism and occurring mainly in the African population. (Orphanet Rare Disease Ontology, Orphanet_79433)
Genes: TYRP1

## 46,XY sex reversal 8
Genes: AKR1C2

## Brachydactyly type C
Genes: GDF5

## Epilepsy, progressive myoclonic 6
Genes: GOSR2

## Myoclonic dystonia
Myoclonus-dystonia syndrome (MDS) is a rare movement disorder characterized by mild to moderate dystonia along with 'lightning-like' myoclonic jerks. (Orphanet Rare Disease Ontology, Orphanet_36899)
Genes: DRD2, SGCE

## Parkinsonism with spasticity, X-linked
Genes: ATP6AP2

## Vitelliform dystrophy
Genes: BEST1

## Nemaline myopathy 6
Genes: KBTBD13

## Carcinoma of colon
A colon cancer that has_material_basis_in abnormally proliferating cells derives_from epithelial cells. (Human Disease Ontology, DOID_1520)
Genes: MUTYH

## Apparent mineralocorticoid excess
Apparent mineralocorticoid excess (AME) is a rare form of pseudohyperaldosteronism characterized by very early-onset and severe hypertension, associated with low renin levels and hypoaldosteronism. (Orphanet Rare Disease Ontology, Orphanet_320)
Genes: HSD11B2

## Oculocutaneous albinism type 4
Oculocutaneous albinism type 4 (OCA4) is a type of OCA (see this term) characterized by varying degrees of skin and hair hypopigmentation, numerous ocular changes and misrouting of the optic nerves at the chiasm. (Orphanet Rare Disease Ontology, Orphanet_79435)
Genes: SLC45A2

## MYOPATHY, VACUOLAR, WITH CASQ1 AGGREGATES
Genes: CASQ1

## Osteogenesis imperfecta type 2, thin-bone
Genes: COL1A1

## Corneal dystrophy, fuchs endothelial, 4
Genes: SLC4A11

## Lissencephaly 2 (Norman-Roberts type)
Genes: RELN

## Otopalatodigital spectrum disorder
Genes: FLNA

## Nonaka myopathy
A myositis that is characterized by slowly progressive weakness and wasting of both distal and proximal muscles, most apparent in the muscles of the arms and legs that can occur in a sporadic or hereditary forms. (Human Disease Ontology, DOID_3429)
Genes: GNE

## Gm2-gangliosidosis, adult
Genes: HEXA

## 46,XY sex reversal 9
Genes: ZFPM2

## Chondrodysplasia Blomstrand type
Blomstrand lethal chondrodysplasia (BLC) is a neonatal osteosclerotic dysplasia (see this term) characterized by advanced endochondral bone maturation, very short limbs, dwarfism and prenatal lethality. (Orphanet Rare Disease Ontology, Orphanet_50945)
Genes: PTH1R

## Focal segmental glomerulosclerosis 5
Genes: INF2

## Nemaline myopathy 3
Genes: ACTA1

## Palmoplantar keratoderma, nonepidermolytic, focal or diffuse
Genes: KRT6C

## Microphthalmia syndromic 6
Genes: BMP4

## Neurohypophyseal diabetes insipidus
OMIM mapping confirmed by DO. [SN]. (Human Disease Ontology, DOID_12388)
Genes: AVP

## White sponge nevus of cannon
A skin disease characterized by a defect in the normal process of keratinization of the mucosa. (Human Disease Ontology, DOID_0050448)
Genes: KRT4

## Meconium ileus
Obstruction of the intestine due to abnormally thick meconium. (Human Phenotype Ontology, HP_0004401)
Genes: GUCY2C

## Cardiomyopathy, hypertrophic, midventricular, digenic
Genes: MYLK2

